# ETS1 (ETS proto-oncogene 1, transcription factor) (part 11 of 11)

Organism: Homo sapiens
Source: GTRD 20.06
Method: at least one ChIP-seq meta-cluster of the factor in the promoter, -1000 to +100 bp from the transcription start site

Bound genes, continued:
SYNPO, SYNPO2, SYNPO2L, SYNPO2L-AS1, SYNPR, SYNRG, SYP, SYPL1, SYPL1P2, SYPL2, SYS1, SYS1-DBNDD2, SYSRN, SYT1, SYT10, SYT11, SYT12, SYT13, SYT14, SYT15, SYT15B, SYT16, SYT17, SYT2, SYT3,
SYT5, SYT6, SYT7, SYT8, SYT9, SYT9-AS1, SYTL1, SYTL2, SYTL3, SYTL4, SYVN1, SZRD1, SZT2, SZT2-AS1, TAAR2, TAAR7P, TAB1, TAB2, TAB2-AS1, TAB3, TAC4, TACC1, TACC2, TACC3, TACO1,
TACR1, TACR1-AS1, TACR2, TACSTD2, TADA1, TADA2A, TADA2B, TADA3, TAF1, TAF10, TAF11, TAF11L12, TAF12, TAF13, TAF15, TAF1A, TAF1A-AS1, TAF1B, TAF1C, TAF1D, TAF2, TAF3, TAF4, TAF4B, TAF5,
TAF5L, TAF5LP1, TAF6, TAF6L, TAF7, TAF8, TAF9, TAF9B, TAFA2, TAFA3, TAFA4, TAFA5, TAFAZZIN, TAGAP, TAGAP-AS1, TAGLN, TAGLN2, TAGLN3, TAL1, TALDO1, TAMALIN, TAMM41, TANC1, TANGO2, TANGO6,
TANK, TAOK1, TAOK2, TAOK3, TAP1, TAP2, TAPBP, TAPBPL, TAPT1, TAPT1-AS1, TARBP1, TARBP2, TARDBP, TARID, TARM1, TARS1, TARS2, TARS3, TAS1R1, TAS1R3, TAS2R1, TAS2R38, TASOR, TASOR2, TASP1,
TAT, TAT-AS1, TATDN1, TATDN2, TATDN3, TAX1BP1, TAX1BP1-AS1, TAX1BP3, TBC1D1, TBC1D10A, TBC1D10B, TBC1D10C, TBC1D12, TBC1D13, TBC1D14, TBC1D15, TBC1D16, TBC1D17, TBC1D19, TBC1D2, TBC1D20, TBC1D22A, TBC1D22B, TBC1D23, TBC1D24,
TBC1D25, TBC1D26, TBC1D28, TBC1D2B, TBC1D30, TBC1D31, TBC1D32, TBC1D4, TBC1D5, TBC1D8, TBC1D8-AS1, TBC1D8B, TBC1D9, TBC1D9B, TBCA, TBCB, TBCC, TBCCD1, TBCD, TBCEL, TBCK, TBILA, TBK1, TBKBP1, TBL1X,
TBL1XR1, TBL2, TBL3, TBP, TBPL1, TBPL2, TBR1, TBX1, TBX10, TBX15, TBX18, TBX18-AS1, TBX19, TBX2, TBX20, TBX21, TBX3, TBX4, TBX5, TBX6, TBXA2R, TBXAS1, TBXT, TC2N, TCAF1,
TCAIM, TCAM1P, TCAP, TCEA1, TCEA2, TCEA3, TCEAL1, TCEAL3, TCEAL4, TCEAL8, TCEAL9, TCEANC, TCEANC2, TCERG1, TCERG1L, TCERG1P2, TCF12, TCF15, TCF19, TCF20, TCF24, TCF25, TCF3, TCF4, TCF4-AS1,
TCF7, TCF7L1, TCF7L1-IT1, TCF7L2, TCFL5, TCHP, TCIM, TCIRG1, TCL1A, TCL1B, TCN2, TCOF1, TCP1, TCP10L, TCP11, TCP11L1, TCP11L2, TCTA, TCTN1, TCTN2, TCTN3, TDG, TDH, TDH-AS1, TDO2,
TDP1, TDP2, TDRD10, TDRD12, TDRD3, TDRD5, TDRD6, TDRD7, TDRD9, TDRKH, TDRKH-AS1, TDRP, TEAD1, TEAD1-AS1, TEAD2, TEAD3, TEAD4, TEC, TECPR1, TECPR2, TECR, TECRP2, TECTA, TECTB, TEDC1,
TEDC2, TEDC2-AS1, TEF, TEFM, TEK, TEKT1, TEKT2, TEKT3, TEKT4P3, TELO2, Telomerase-vert, TEMN3-AS1, TEN1, TEN1-CDK3, TENM2, TENM3, TENM4, TENM4-AS1, TENT2, TENT4A, TENT4B, TENT5A, TENT5B, TENT5C, TENT5C-DT,
TENT5D, TEP1, TEPSIN, TERB1, TERB2, TERC, TERF1, TERF2, TERT, TES, TESC, TESK1, TESK2, TESMIN, TESPA1, TET1, TET2, TET3, TEX10, TEX101, TEX12, TEX14, TEX14BP, TEX19, TEX2,
TEX22, TEX26, TEX26-AS1, TEX261, TEX264, TEX28, TEX29, TEX30, TEX35, TEX36, TEX36-AS1, TEX38, TEX41, TEX46, TEX48, TEX52, TEX53, TEX54, TEX55, TEX9, TF, TFAM, TFAP2A, TFAP2C, TFAP2E-AS1,
TFAP4, TFB1M, TFB2M, TFCP2, TFCP2L1, TFDP1, TFDP2, TFE3, TFEB, TFEC, TFF1, TFF2, TFF3, TFG, TFIP11, TFIP11-DT, TFPI, TFPI2, TFPT, TFR2, TFRC, TG, TGDS, TGFA, TGFA-IT1,
TGFB1, TGFB1I1, TGFB2, TGFB3, TGFBI, TGFBR1, TGFBR2, TGFBR3, TGFBRAP1, TGIF1, TGIF2, TGIF2-RAB5IF, TGILR, TGM1, TGM2, TGM5, TGM6, TGM7, TGOLN2, TGS1, TH, TH2LCRR, THADA, THAP1, THAP10,
THAP11, THAP12, THAP2, THAP3, THAP3P1, THAP4, THAP5, THAP6, THAP7, THAP7-AS1, THAP8, THAP9, THAP9-AS1, THBD, THBS1, THBS3, THBS3-AS1, THBS4, THBS4-AS1, THEM4, THEM6, THEMIS, THEMIS2, THG1L, THNSL1,
THNSL2, THOC1, THOC2, THOC3, THOC5, THOC6, THOC7, THOP1, THPO, THRA, THRAP3, THRB, THSD1, THSD4, THSD7A, THTPA, THUMPD1, THUMPD2, THUMPD3, THUMPD3-AS1, THY1, THYN1, TIA1, TIAL1, TIAM1,
TIAM1-AS1, TIAM2, TICAM1, TICAM2, TICRR, TIE1, TIFA, TIGAR, TIGD1, TIGD2, TIGD3, TIGD4, TIGD5, TIGD6, TIGD7, TIGIT, TILRLS, TIMCC, TIMELESS, TIMM10, TIMM10B, TIMM13, TIMM17A, TIMM17B, TIMM21,
TIMM22, TIMM23, TIMM23B, TIMM29, TIMM44, TIMM50, TIMM8A, TIMM8B, TIMM9, TIMMDC1, TIMP1, TIMP2, TIMP3, TIMP4, TINAGL1, TINCR, TINF2, TIPARP, TIPE1, TIPE2, TIPE3, TIPIN, TIPRL, TIRAP, TIRAP-AS1,
TJAP1, TJP1, TJP2, TJP3, TK1, TK2, TKFC, TKT, TKTL1, TLCD1, TLCD2, TLCD3A, TLCD3B, TLCD4, TLCD4-RWDD3, TLCD5, TLDC2, TLE1, TLE1-DT, TLE2, TLE3, TLE4, TLE5, TLE6, TLK1,
TLK2, TLL1, TLL2, TLN1, TLN2, TLN2-AS2, TLNRD1, TLR1, TLR10, TLR3, TLR4, TLR5, TLR6, TLR9, TLX1, TLX1NB, TLX2, TLX3, TM2D1, TM2D2, TM2D3, TM4SF1, TM4SF1-AS1, TM4SF18, TM4SF19,
TM4SF19-AS1, TM4SF4, TM4SF5, TM6SF1, TM6SF2, TM7SF2, TM7SF3, TM9SF1, TM9SF2, TM9SF3, TM9SF4, TMA16, TMA7, TMA7B, TMBIM1, TMBIM4, TMBIM6, TMC1, TMC2, TMC4, TMC5, TMC6, TMC7, TMC8, TMCC1,
TMCC1-DT, TMCC2, TMCC3, TMCO1, TMCO4, TMCO5A, TMCO6, TMED1, TMED10, TMED2, TMED3, TMED4, TMED5, TMED6, TMED7, TMED7-TICAM2, TMED8, TMED9, TMEFF1, TMEFF2, TMEM100, TMEM101, TMEM102, TMEM105, TMEM106A,
TMEM106B, TMEM106C, TMEM107, TMEM108, TMEM109, TMEM109-DT, TMEM11, TMEM11-DT, TMEM114, TMEM115, TMEM116, TMEM117, TMEM120A, TMEM120B, TMEM121, TMEM121B, TMEM123, TMEM123-DT, TMEM125, TMEM126A, TMEM126B, TMEM127, TMEM128, TMEM129, TMEM130,
TMEM131, TMEM131L, TMEM132A, TMEM132B, TMEM132D-AS2, TMEM132E, TMEM132E-DT, TMEM134, TMEM135, TMEM138, TMEM139, TMEM140, TMEM141, TMEM143, TMEM144, TMEM145, TMEM147, TMEM147-AS1, TMEM14A, TMEM14B, TMEM14B-DT, TMEM14C, TMEM150A, TMEM150B, TMEM150C,
TMEM151A, TMEM151B, TMEM154, TMEM156, TMEM160, TMEM161A, TMEM161B, TMEM161B-DT, TMEM163, TMEM164, TMEM165, TMEM167A, TMEM167B, TMEM167B-DT, TMEM168, TMEM169, TMEM17, TMEM170A, TMEM170B, TMEM171, TMEM175, TMEM177, TMEM178A, TMEM178B, TMEM179,
TMEM179B, TMEM18, TMEM18-DT, TMEM181, TMEM182, TMEM183A, TMEM184A, TMEM184B, TMEM184B-AS1, TMEM184C, TMEM185A, TMEM185B, TMEM186, TMEM187, TMEM190, TMEM191A, TMEM191C, TMEM192, TMEM196, TMEM198, TMEM198B, TMEM200A, TMEM200B, TMEM200C, TMEM201,
TMEM203, TMEM204, TMEM205, TMEM208, TMEM209, TMEM212, TMEM213, TMEM214, TMEM216, TMEM217, TMEM218, TMEM219, TMEM220, TMEM220-AS1, TMEM222, TMEM223, TMEM225B, TMEM229A, TMEM229B, TMEM230, TMEM231, TMEM232, TMEM233, TMEM234, TMEM236,
TMEM237, TMEM238, TMEM240, TMEM242, TMEM243, TMEM245, TMEM248, TMEM25, TMEM250, TMEM252-DT, TMEM253, TMEM254, TMEM255B, TMEM256, TMEM258, TMEM259, TMEM26, TMEM26-AS1, TMEM260, TMEM263, TMEM263-DT, TMEM265, TMEM266, TMEM266-AS1, TMEM267,
TMEM268, TMEM269, TMEM271, TMEM272, TMEM273, TMEM274P, TMEM277P, TMEM278, TMEM30A-DT, TMEM30CP, TMEM33, TMEM35A, TMEM35B, TMEM37, TMEM38A, TMEM38B, TMEM39A, TMEM39B, TMEM40, TMEM41A, TMEM41B, TMEM42, TMEM43, TMEM44, TMEM45A,
TMEM50A, TMEM50B, TMEM51, TMEM51-AS1, TMEM51-AS2, TMEM52, TMEM52B, TMEM53, TMEM54, TMEM59, TMEM59L, TMEM60, TMEM61, TMEM62, TMEM63A, TMEM63B, TMEM63C, TMEM64, TMEM65, TMEM67, TMEM68, TMEM69, TMEM70, TMEM71, TMEM72,
TMEM72-AS1, TMEM74, TMEM74B, TMEM79, TMEM80, TMEM82, TMEM86A, TMEM86B, TMEM87A, TMEM87B, TMEM88, TMEM89, TMEM8B, TMEM9, TMEM91, TMEM92, TMEM94, TMEM95, TMEM97, TMEM97P1, TMEM98, TMEM9B, TMF1, TMIGD1, TMIGD2,
TMIGD3, TMLHE, TMOD1, TMOD2, TMOD3, TMOD4, TMPO, TMPO-AS1, TMPOP2, TMPPE, TMPRSS11D, TMPRSS12, TMPRSS15, TMPRSS3, TMPRSS4, TMPRSS6, TMPRSS7, TMPRSS9, TMSB10, TMSB15A, TMSB15B, TMSB4X, TMSB4XP3, TMSB4XP4, TMT1A,
TMT1B, TMTC1, TMTC2, TMTC3, TMTC4, TMUB1, TMUB2, TMX1, TMX2, TMX2-CTNND1, TMX3, TMX4, TNC, TNF, TNFAIP1, TNFAIP2, TNFAIP3, TNFAIP8, TNFRSF10A, TNFRSF10A-DT, TNFRSF10B, TNFRSF10B-AS1, TNFRSF10C, TNFRSF10D, TNFRSF11A,
TNFRSF11B, TNFRSF12A, TNFRSF13C, TNFRSF14, TNFRSF19, TNFRSF1A, TNFRSF21, TNFRSF25, TNFRSF4, TNFRSF6B, TNFRSF8, TNFRSF9, TNFSF10, TNFSF11, TNFSF12, TNFSF12-TNFSF13, TNFSF13, TNFSF13B, TNFSF14, TNFSF15, TNFSF18, TNFSF4, TNFSF8, TNFSF9, TNIK,
TNIP1, TNIP2, TNIP3, TNK1, TNK2, TNKS, TNKS2, TNKS2-DT, TNN, TNNC2, TNNI1, TNNI2, TNNI3, TNNT1, TNNT2, TNNT3, TNP2, TNPO1, TNPO2, TNPO3, TNR, TNRC18, TNRC6A, TNRC6B, TNRC6C,
TNS1, TNS1-AS1, TNS2, TNS2-AS1, TNS3, TNS4, TNXB, TOB1, TOB1-AS1, TOB2, TOE1, TOGARAM1, TOGARAM2, TOLLIP, TOLLIP-DT, TOM1, TOM1L1, TOM1L2, TOMM20, TOMM20L, TOMM20P2, TOMM22, TOMM34, TOMM40, TOMM40L,
TOMM5, TOMM6, TOMM7, TOMM70, TONSL, TOP1, TOP1MT, TOP2A, TOP2B, TOP3A, TOP3B, TOP6BL, TOPAZ1, TOPBP1, TOPORS, TOR1A, TOR1AIP1, TOR1AIP2, TOR1B, TOR2A, TOR3A, TOR4A, TOX, TOX-DT, TOX2,
TOX4, TP53, TP53AIP1, TP53BP1, TP53BP2, TP53I11, TP53I13, TP53I3, TP53INP1, TP53INP2, TP53RK, TP53TG1, TP53TG5, TP73, TPBG, TPBGL, TPCN1, TPCN2, TPD52, TPD52L1, TPD52L2, TPGS1, TPGS2, TPH2, TPI1,
TPI1P2, TPK1, TPM1, TPM2, TPM3, TPM3P9, TPM4, TPMT, TPO, TPP1, TPP2, TPPP, TPPP2, TPPP3, TPR, TPRA1, TPRG1, TPRG1L, TPRKB, TPRN, TPRXL, TPST1, TPST2, TPT1, TPT1P3,
TPT1P5, TPTE, TPTE2-AS1, TPTEP1, TPX2, TRA2A, TRA2B, TRABD, TRABD-AS1, TRABD2B, TRAC, TRADD, TRAF1, TRAF2, TRAF3, TRAF3IP2, TRAF3IP2-AS1, TRAF3IP3, TRAF4, TRAF5, TRAF6, TRAF7, TRAFD1, TRAIP, TRAJ10,
TRAJ2, TRAJ22, TRAJ23, TRAJ24, TRAJ25, TRAJ3, TRAJ31, TRAJ35, TRAJ36, TRAJ4, TRAJ41, TRAJ42, TRAJ43, TRAJ44, TRAJ49, TRAJ53, TRAJ54, TRAJ56, TRAJ57, TRAJ59, TRAJ6, TRAJ60, TRAJ61, TRAJ7, TRAK1,
TRAK2, TRAM1, TRAM1L1, TRAM2, TRAM2-AS1, TRANK1, TRAP1, TRAPPC1, TRAPPC10, TRAPPC11, TRAPPC12, TRAPPC13, TRAPPC14, TRAPPC2, TRAPPC2B, TRAPPC2L, TRAPPC3, TRAPPC3L, TRAPPC4, TRAPPC5, TRAPPC6A, TRAPPC6B, TRAPPC8, TRAPPC9, TRAT1,
TRAV12-2, TRAV13-1, TRAV13-2, TRAV14DV4, TRAV18, TRAV21, TRAV22, TRAV26-2, TRAV28, TRAV3, TRAV33, TRAV36DV7, TRAV38-1, TRAV38-2DV8, TRAV4, TRAV41, TRAV8-2, TRAV8-3, TRAV9-2, TRBC2, TRBJ2-1, TRBJ2-2, TRBJ2-2P, TRBJ2-3, TRBJ2-4,
TRBJ2-5, TRBJ2-6, TRBJ2-7, TRBV12-2, TRBV12-5, TRBV13, TRBV2, TRBV20-1, TRBV23OR9-2, TRBV25-1, TRBV27, TRBV30, TRBV5-1, TRBV5-3, TRBV6-3, TRBV7-2, TRBV7-3, TRBV7-5, TRBV7-7, TRBV7-9, TRBV8-1, TRBVB, TRCG1P, TRCR1, TRD-AS1,
TRDJ1, TRDMT1, TRDN-AS1, TRDV1, TRDV2, TREM1, TREM2, TREML1, TREML2, TRERF1, TREX1, TREX2, TRG-AS1, TRGV1, TRGV10, TRGV2, TRGV3, TRGV5, TRGV5P, TRGV7, TRGV8, TRGV9, TRGVB, TRHDE, TRIAP1,
TRIB1, TRIB2, TRIB3, TRIDDENT, TRIL, TRIM11, TRIM11-AS1, TRIM13, TRIM14, TRIM15, TRIM16, TRIM16L, TRIM17, TRIM2, TRIM21, TRIM22, TRIM23, TRIM24, TRIM25, TRIM26, TRIM27, TRIM28, TRIM29, TRIM3, TRIM31,
TRIM32, TRIM33, TRIM34, TRIM35, TRIM36, TRIM37, TRIM38, TRIM39, TRIM4, TRIM41, TRIM44, TRIM45, TRIM46, TRIM47, TRIM5, TRIM50, TRIM52, TRIM54, TRIM55, TRIM56, TRIM58, TRIM59, TRIM59-IFT80, TRIM6, TRIM6-TRIM34,
TRIM61, TRIM62, TRIM65, TRIM66, TRIM67, TRIM68, TRIM69, TRIM7, TRIM71, TRIM8, TRIM9, TRIO, TRIOBP, TRIP10, TRIP11, TRIP12, TRIP13, TRIP4, TRIP6, TRIQK, TRIR, TRIT1, TRMO, TRMT1, TRMT10A,
TRMT10B, TRMT10BP1, TRMT10C, TRMT11, TRMT112, TRMT13, TRMT1L, TRMT2A, TRMT44, TRMT5, TRMT6, TRMT61A, TRMT61B, TRMT9B, TRMU, TRNAU1AP, TRNP1, TRNT1, TRO, TROAP, TRPC1, TRPC2, TRPC3, TRPC4, TRPC4AP,
TRPC5OS, TRPC6, TRPC6P5, TRPC6P7, TRPC7, TRPM1, TRPM2, TRPM3, TRPM4, TRPM6, TRPM7, TRPM8, TRPS1, TRPT1, TRPV1, TRPV2, TRPV3, TRPV4, TRPV5, TRRAP, TRUB1, TRUB2, TSACC, TSC1, TSC2,
TSC22D1, TSC22D1-AS1, TSC22D2, TSC22D3, TSC22D4, TSEN15, TSEN2, TSEN34, TSEN54, TSFM, TSG101, TSGA10, TSHR, TSHZ1, TSHZ2, TSHZ3, TSKU, TSKU-AS1, TSLIG1, TSLIG2, TSLIG3B, TSLIG3C, TSLP, TSN, TSNARE1,
TSNAX, TSNAX-DISC1, TSNAX-DT, TSNAXIP1, TSPAN1, TSPAN10, TSPAN12, TSPAN13, TSPAN14, TSPAN15, TSPAN16, TSPAN17, TSPAN18, TSPAN18-AS1, TSPAN19, TSPAN2, TSPAN3, TSPAN31, TSPAN32, TSPAN33, TSPAN4, TSPAN5, TSPAN6, TSPAN7, TSPAN9,
TSPAN9-IT1, TSPEAR-AS1, TSPO, TSPO2, TSPOAP1, TSPOAP1-AS1, TSPYL1, TSPYL2, TSPYL4, TSPYL5, TSR1, TSR2, TSR3, TSSC2, TSSC4, TSSK1B, TSSK2, TSSK3, TSSK4, TSSK6, TST, TSTD1, TSTD2, TSTD3, TTBK1,
TTBK2, TTC1, TTC12, TTC12-DT, TTC13, TTC14, TTC14-DT, TTC16, TTC17, TTC19, TTC21A, TTC21B, TTC22, TTC23, TTC23L, TTC23L-AS1, TTC24, TTC27, TTC28, TTC28-AS1, TTC29, TTC3, TTC3-AS1, TTC31, TTC32,
TTC33, TTC34, TTC36-AS1, TTC38, TTC39A, TTC39A-AS1, TTC39B, TTC39C, TTC39C-AS1, TTC4, TTC41P, TTC5, TTC6, TTC7A, TTC7B, TTC7B-AS1, TTC8, TTC9, TTC9C, TTF1, TTF2, TTI1, TTI2, TTK, TTL,
TTLL1, TTLL10, TTLL10-AS1, TTLL11, TTLL11-IT1, TTLL12, TTLL13, TTLL3, TTLL4, TTLL5, TTLL6, TTLL7, TTLL7-IT1, TTLL9, TTN, TTPA, TTPAL, TTR, TTTY14, TTYH1, TTYH2, TTYH3, TUB, TUB-AS1, TUBA1A,
TUBA1B, TUBA1C, TUBA3C, TUBA3FP, TUBA3GP, TUBA4A, TUBA4B, TUBA8, TUBAL3, TUBAP10, TUBAP2, TUBB, TUBB2A, TUBB2B, TUBB3, TUBB4A, TUBB4B, TUBB4BP2, TUBB6, TUBB8, TUBB8P1, TUBBP6, TUBD1, TUBE1, TUBG1,
TUBG2, TUBGCP2, TUBGCP3, TUBGCP4, TUBGCP5, TUBGCP6, TUFM, TUFMP1, TUFT1, TUG1, TULP1, TULP2, TULP3, TULP4, TUSC1, TUSC2, TUSC3, TUT1, TUT4, TUT7, TVP23B, TVP23C, TVP23C-CDRT4, TWF1, TWF2,
TWF2-DT, TWIST1, TWIST2, TWNK, TWSG1, TWSG1-DT, TXK, TXLNA, TXLNB, TXLNG, TXLNGY, TXN, TXN2, TXNDC11, TXNDC12, TXNDC15, TXNDC16, TXNDC17, TXNDC2, TXNDC5, TXNDC9, TXNIP, TXNL1, TXNL1P1, TXNL4A,
TXNL4B, TXNRD1, TXNRD2, TXNRD3, TYK2, TYMP, TYMS, TYMSP2, TYRO3, TYRP1, TYSND1, TYW1, TYW1B, TYW2, TYW3, TYW5, TZMP1, U2AF1, U2AF1L4, U2AF2, U2SURP, U2SURP-AS1, U3, U4, U47924.1,
U47924.2, U47924.3, U6, U62317.1, U7, U91324.1, UACA, UAP1, UAP1L1, UBA1, UBA2, UBA3, UBA5, UBA52, UBA6, UBA6-DT, UBA7, UBAC1, UBAC2, UBAC2-AS1, UBALD1, UBALD2, UBAP1, UBAP1L, UBAP2,
UBAP2L, UBASH3A, UBASH3B, UBB, UBC, UBD, UBE2A, UBE2B, UBE2C, UBE2D1, UBE2D2, UBE2D3, UBE2D4, UBE2E1, UBE2E2, UBE2E2-DT, UBE2E3, UBE2F, UBE2F-SCLY, UBE2FP3, UBE2G1, UBE2G2, UBE2H, UBE2I, UBE2I-AS1,
UBE2J1, UBE2J2, UBE2K, UBE2L3, UBE2L5, UBE2L6, UBE2M, UBE2N, UBE2O, UBE2Q1, UBE2Q2, UBE2Q2P1, UBE2Q2P13, UBE2Q2P6, UBE2R2, UBE2R2-AS1, UBE2S, UBE2T, UBE2U, UBE2V1, UBE2V1P4, UBE2V1P6, UBE2V2, UBE2W, UBE2WP1,
UBE2Z, UBE3A, UBE3B, UBE3C, UBE3D, UBE4A, UBE4B, UBFD1, UBIAD1, UBL3, UBL4A, UBL5, UBL7, UBL7-DT, UBLCP1, UBN1, UBN2, UBOX5, UBP1, UBQLN1, UBQLN1-AS1, UBQLN2, UBQLN4, UBR1, UBR2,
UBR3, UBR4, UBR5, UBR7, UBTD1, UBTD2, UBTF, UBTFL6, UBTFL9, UBXN1, UBXN10, UBXN10-AS1, UBXN11, UBXN2A, UBXN2B, UBXN4, UBXN6, UBXN7, UBXN7-AS1, UBXN8, UCA1, UCHL1, UCHL1-DT, UCHL3, UCHL5,
UCK1, UCK2, UCKL1, UCN, UCN2, UCP2, UCP3, UEVLD, UFC1, UFD1, UFD1-AS1, UFL1, UFM1, UFSP1, UFSP2, UGCG, UGDH, UGDH-AS1, UGGT1, UGGT2, UGP2, UGT1A1, UGT1A10, UGT1A5, UGT1A6,
UGT1A7, UGT2A3, UGT2B10, UGT2B4, UGT3A2, UGT8, UHMK1, UHRF1, UHRF2, UIMC1, ULBP1, ULBP2, ULBP3, ULK1, ULK2, ULK3, ULK4, UMAD1, UMODL1, UMODL1-AS1, UMPS, UNC119, UNC119B, UNC13A, UNC13B,
UNC13D, UNC45A, UNC45B, UNC50, UNC5A, UNC5B, UNC5B-AS1, UNC5C, UNC5CL, UNC5D, UNC79, UNC80, UNC93A, UNC93B1, UNCX, UNG, UNK, UNKL, UNKL-AS1, UPB1, UPF1, UPF2, UPF3A, UPF3B, UPK1A,
UPK2, UPK3A, UPK3B, UPP1, UPP2, UPRT, UQCC1, UQCC2, UQCC3, UQCC4, UQCC5, UQCC6, UQCR10, UQCR11, UQCRB, UQCRB-AS1, UQCRBP2, UQCRC1, UQCRC2, UQCRFS1-DT, UQCRH, UQCRHP1, UQCRQ, URAD, URAHP,
URB1, URB2, URGCP, URGCP-MRPS24, URI1, URM1, UROD, UROS, USB1, USE1, USF1, USF2, USF3, USH1C, USH1G, USHBP1, USO1, USP1, USP10, USP11, USP12, USP13, USP14, USP15, USP16,
USP18, USP19, USP2, USP2-AS1, USP20, USP21, USP22, USP24, USP25, USP27X, USP27X-DT, USP28, USP29, USP3, USP3-AS1, USP30, USP31, USP32, USP33, USP34, USP34-DT, USP35, USP36, USP37, USP38,
USP38-DT, USP39, USP4, USP40, USP42, USP43, USP44, USP45, USP46, USP46-DT, USP47, USP48, USP49, USP5, USP51, USP53, USP54, USP6NL, USP6NL-AS1, USP7, USP7-AS1, USP7P1, USP8, USP9X, USPL1,
UST, UTF1, UTP11, UTP14A, UTP15, UTP18, UTP20, UTP23, UTP25, UTP3, UTP4, UTP6, UTRN, UTS2B, UTY, UVRAG, UVSSA, UXS1, UXT, UXT-AS1, VAC14, VAMP1, VAMP2, VAMP3, VAMP4,
VAMP5, VAMP7, VAMP8, VANGL1, VANGL2, VAPA, VAPB, VARS1, VARS2, VASH1, VASH2, VASN, VASP, VAT1, VAT1L, Vault-3, VAV1, VAV2, VAV3, VAV3-AS1, VAX2, VBP1, VCAM1, VCF1, VCF2,
VCL, VCP, VCPIP1, VCPKMT, VDAC1, VDAC1P13, VDAC1P9, VDAC2, VDAC3, VDR, VEGFA, VEGFB, VEGFC, VEGFD, VEPH1, VESTAR, VEZF1, VEZT, VGF, VGLL2, VGLL3, VGLL4, VHL, VHRT, VIL1,
VILL, VIM, VIM-AS1, VIP, VIPAS39, VIPR1, VIPR2, VIRMA, VIRMA-DT, VKORC1, VKORC1L1, VLDLR, VLDLR-AS1, VMA12, VMA21, VMA22, VMAC, VMO1, VMP1, VN1R2, VN2R9P, VNN2, VNN3P, VOPP1, VPS11,
VPS13A, VPS13A-AS1, VPS13B, VPS13B-DT, VPS13C, VPS13D, VPS16, VPS18, VPS25, VPS26A, VPS26B, VPS26BP1, VPS26C, VPS28, VPS29, VPS33A, VPS33B, VPS33B-DT, VPS35, VPS35L, VPS36, VPS37A, VPS37B, VPS37C, VPS37D,
VPS39, VPS41, VPS45, VPS4A, VPS4B, VPS50, VPS51, VPS51P4, VPS52, VPS53, VPS54, VPS72, VPS8, VPS9D1, VPS9D1-AS1, VRK1, VRK2, VRK3, VRTN, VSIG1, VSIG10, VSIG10L, VSIG2, VSIG8, VSIR,
VSNL1, VSTM2A, VSTM2L, VSTM5, VSX1, VTA1, VTI1A, VTI1B, VTN, VTRNA1-1, VTRNA1-2, VTRNA1-3, VTRNA2-1, VWA1, VWA3A, VWA3B, VWA5A, VWA5B2, VWA7, VWA8, VWA8-AS1, VWC2, VWCE, VWDE, VWF,
VXN, WAC, WAPL, WAPL-DT, WARS1, WARS2, WARS2-AS1, WAS, WASF1, WASF2, WASF3, WASH3P, WASHC2A, WASHC2C, WASHC2FP, WASHC3, WASHC4, WASHC5, WASL, WASL-DT, WBP1, WBP11, WBP1LP1, WBP2, WBP2NL,
WBP4, WDCP, WDFY1, WDFY2, WDFY3, WDFY3-AS1, WDFY3-AS2, WDFY4, WDHD1, WDPCP, WDR1, WDR11, WDR11-DT, WDR12, WDR13, WDR17, WDR18, WDR19, WDR20, WDR24, WDR25, WDR26, WDR27, WDR3, WDR31,
WDR33, WDR35, WDR35-DT, WDR36, WDR37, WDR38, WDR4, WDR41, WDR43, WDR44, WDR45, WDR45B, WDR46, WDR47, WDR48, WDR5, WDR53, WDR54, WDR55, WDR59, WDR5B, WDR5B-DT, WDR6, WDR62, WDR64,
WDR7, WDR70, WDR70P1, WDR72, WDR73, WDR74, WDR75, WDR76, WDR77, WDR81, WDR82, WDR83, WDR83OS, WDR86, WDR86-AS1, WDR87, WDR87BP, WDR88, WDR89, WDR90, WDR91, WDR93, WDSUB1, WDTC1, WEE1,
WEE2, WEE2-AS1, WFDC1, WFDC10B, WFDC2, WFDC21P, WFDC3, WFDC5, WFDC6, WFIKKN1, WFS1, WHAMM, WHR1, WHRN, WHSC1L2P, WIF1, WIPF1, WIPF2, WIPI1, WIPI2, WIZ, WLS, WNK1, WNK2, WNK3,
WNK4, WNT1, WNT10A, WNT10B, WNT11, WNT16, WNT2, WNT2B, WNT3, WNT4, WNT5A, WNT5A-AS1, WNT5B, WNT6, WNT7A, WNT7B, WNT8B, WNT9A, WNT9B, WRAP53, WRAP73, WRN, WRNIP1, WSB1, WSB2,
WSCD1, WSCD2, WT1, WT1-AS, WTAP, WTAPP1, WTIP, WWC1, WWC2, WWC2-AS1, WWC2-AS2, WWC3, WWOX, WWP1, WWP1-AS1, WWP2, WWTR1, WWTR1-AS1, XAB2, XAF1, XBP1, XDH, XG, XIAP, XIAPP3,
XIRP1, XIRP2, XIST, XK, XKR4, XKR4-AS1, XKR5, XKR6, XKR7, XKR8, XKR9, XNDC1N, XPA, XPC, XPNPEP1, XPNPEP2, XPNPEP3, XPO1, XPO4, XPO5, XPO6, XPO7, XPOT, XPOTP1, XPR1,
XRCC1, XRCC2, XRCC3, XRCC4, XRCC5, XRCC6, XRN1, XRN2, XRRA1, XTBD1, XXYLT1, XXYLT1-AS2, XYLB, XYLT1, XYLT2, YAE1, YAE1-DT, YAF2, YAP1, YAP1-DT, YARS1, YARS2, YBEY, YBX1, YBX1P4,
YBX1P7, YBX2, YBX3, YDJC, YEATS2, YEATS4, YES1, YIF1A, YIF1B, YIPF1, YIPF2, YIPF3, YIPF4, YIPF5, YIPF6, YIPF7, YJEFN3, YJU2, YJU2B, YKT6, YLPM1, YME1L1, YOD1, YPEL1, YPEL2,
YPEL3, YPEL3-DT, YPEL4, YPEL5, YPEL5P4, YRDC, YTHDC1, YTHDC2, YTHDF1, YTHDF2, YTHDF3, YTHDF3P1, YWHAB, YWHAE, YWHAEP7, YWHAG, YWHAH, YWHAH-AS1, YWHAQ, YWHAQP7, YWHAZ, YY1, YY1AP1, Y_RNA, Z69720.1,
Z73495.1, Z82244.2, Z83851.2, Z92544.2, Z93241.1, Z93930.2, Z93930.3, Z94721.1, Z95114.4, Z97198.1, Z97205.1, Z97205.2, Z97353.2, Z97653.1, Z97989.1, Z98752.4, Z98884.1, Z98941.1, Z99572.1, Z99774.1, Z99916.1, Z99943.1, ZACN, ZAN, ZAP70,
ZAR1, ZAR1L, ZBBX, ZBED1, ZBED11, ZBED2, ZBED3, ZBED3-AS1, ZBED4, ZBED5, ZBED5-AS1, ZBED6, ZBED8, ZBED8L, ZBP1, ZBTB1, ZBTB10, ZBTB11, ZBTB11-AS1, ZBTB12, ZBTB14, ZBTB16, ZBTB17, ZBTB18, ZBTB2,
ZBTB20, ZBTB20-AS4, ZBTB21, ZBTB22, ZBTB24, ZBTB24-DT, ZBTB25, ZBTB26, ZBTB3, ZBTB33, ZBTB34, ZBTB35, ZBTB37, ZBTB38, ZBTB39, ZBTB4, ZBTB40, ZBTB41, ZBTB42, ZBTB43, ZBTB44, ZBTB44-DT, ZBTB45, ZBTB46, ZBTB47,
ZBTB48, ZBTB49, ZBTB5, ZBTB6, ZBTB7A, ZBTB7B, ZBTB7C, ZBTB8A, ZBTB8B, ZBTB9, ZC2HC1A, ZC2HC1C, ZC3H10, ZC3H11A, ZC3H12A, ZC3H12C, ZC3H12D, ZC3H13, ZC3H14, ZC3H15, ZC3H18, ZC3H3, ZC3H4, ZC3H6, ZC3H7A,
ZC3H7B, ZC3H8, ZC3HAV1, ZC3HAV1L, ZC3HC1, ZC4H2, ZCCHC10, ZCCHC14, ZCCHC17, ZCCHC18, ZCCHC2, ZCCHC24, ZCCHC4, ZCCHC7, ZCCHC8, ZCCHC9, ZCRB1, ZCWPW1, ZCWPW2, ZDBF2, ZDHHC1, ZDHHC11, ZDHHC11B, ZDHHC12, ZDHHC13,
ZDHHC14, ZDHHC15, ZDHHC16, ZDHHC17, ZDHHC18, ZDHHC1P1, ZDHHC2, ZDHHC20, ZDHHC20P1, ZDHHC20P2, ZDHHC21, ZDHHC22, ZDHHC23, ZDHHC24, ZDHHC3, ZDHHC4, ZDHHC5, ZDHHC6, ZDHHC7, ZDHHC8, ZDHHC8BP, ZDHHC9, ZEB1, ZEB1-AS1, ZEB2,
ZEB2-AS1, ZER1, ZFAND1, ZFAND2A, ZFAND2A-DT, ZFAND2AP1, ZFAND2B, ZFAND3, ZFAND3-DT, ZFAND4, ZFAND5, ZFAND6, ZFAS1, ZFAT, ZFC3H1, ZFHX2, ZFHX3, ZFHX3-AS1, ZFHX4, ZFHX4-AS1, ZFP1, ZFP14, ZFP2, ZFP28, ZFP28-DT,
ZFP3, ZFP3-DT, ZFP30, ZFP36, ZFP36L1, ZFP36L2, ZFP37, ZFP41, ZFP57, ZFP62, ZFP64, ZFP69, ZFP69B, ZFP82, ZFP90, ZFP91, ZFPL1, ZFPM1, ZFPM2, ZFR, ZFR2, ZFTA, ZFTRAF1, ZFX, ZFX-AS1,
ZFY, ZFYVE1, ZFYVE16, ZFYVE19, ZFYVE21, ZFYVE26, ZFYVE27, ZFYVE28, ZFYVE9, ZG16B, ZGLP1, ZGPAT, ZGRF1, ZHX1, ZHX1-C8orf76, ZHX2, ZHX3, ZIC1, ZIC2, ZIC3, ZIC4, ZIC5, ZIK1, ZIM2, ZKSCAN1,
ZKSCAN2, ZKSCAN2-DT, ZKSCAN3, ZKSCAN4, ZKSCAN5, ZKSCAN7, ZKSCAN8, ZMAT1, ZMAT2, ZMAT3, ZMAT5, ZMIZ1, ZMIZ1-AS1, ZMIZ2, ZMPSTE24, ZMYM1, ZMYM2, ZMYM3, ZMYM4, ZMYM5, ZMYM6, ZMYND10, ZMYND11, ZMYND12, ZMYND15,
ZMYND19, ZMYND8, ZNF10, ZNF100, ZNF101, ZNF101P2, ZNF106, ZNF107, ZNF112, ZNF114, ZNF12, ZNF121, ZNF132, ZNF133, ZNF134, ZNF135, ZNF136, ZNF138, ZNF14, ZNF140, ZNF141, ZNF142, ZNF143, ZNF143-AS1, ZNF146,
ZNF148, ZNF154, ZNF155, ZNF16, ZNF160, ZNF165, ZNF169, ZNF17, ZNF174, ZNF175, ZNF177, ZNF18, ZNF180, ZNF181, ZNF182, ZNF184, ZNF185, ZNF189, ZNF19, ZNF195, ZNF2, ZNF20, ZNF200, ZNF202, ZNF205,
ZNF207, ZNF211, ZNF212, ZNF213, ZNF213-AS1, ZNF214, ZNF215, ZNF217, ZNF219, ZNF22, ZNF22-AS1, ZNF221, ZNF222, ZNF223, ZNF224, ZNF225, ZNF225-AS1, ZNF226, ZNF227, ZNF229, ZNF23, ZNF230, ZNF230-DT, ZNF232, ZNF232-AS1,
ZNF233, ZNF234, ZNF235, ZNF236, ZNF236-DT, ZNF239, ZNF24, ZNF248, ZNF25, ZNF25-DT, ZNF250, ZNF251, ZNF252P, ZNF252P-AS1, ZNF253, ZNF254, ZNF256, ZNF26, ZNF260, ZNF263, ZNF264, ZNF266, ZNF267, ZNF268, ZNF271P,
ZNF273, ZNF274, ZNF276, ZNF276-AS1, ZNF277, ZNF28, ZNF280A, ZNF280B, ZNF280C, ZNF280D, ZNF281, ZNF282, ZNF283, ZNF284, ZNF285, ZNF286A, ZNF286B, ZNF287, ZNF292, ZNF295-AS1, ZNF3, ZNF30, ZNF300, ZNF300P1, ZNF302,
ZNF304, ZNF311, ZNF316, ZNF317, ZNF318, ZNF319, ZNF32, ZNF320, ZNF321P, ZNF322, ZNF324, ZNF324B, ZNF326, ZNF329, ZNF331, ZNF333, ZNF334, ZNF335, ZNF337, ZNF337-AS1, ZNF33A, ZNF33B, ZNF34, ZNF341, ZNF341-AS1,
ZNF343, ZNF345, ZNF346, ZNF347, ZNF35, ZNF350, ZNF354A, ZNF354B, ZNF354C, ZNF358, ZNF362, ZNF365, ZNF366, ZNF367, ZNF37A, ZNF37BP, ZNF382, ZNF383, ZNF384, ZNF385A, ZNF385B, ZNF385C, ZNF385D, ZNF391, ZNF394,
ZNF395, ZNF396, ZNF397, ZNF398, ZNF407, ZNF407-AS1, ZNF408, ZNF41, ZNF410, ZNF414, ZNF415P1, ZNF416, ZNF417, ZNF418, ZNF419, ZNF420, ZNF423, ZNF425, ZNF426, ZNF426-DT, ZNF428, ZNF429, ZNF43, ZNF430, ZNF431,
ZNF432, ZNF433, ZNF433-AS1, ZNF436, ZNF436-AS1, ZNF438, ZNF439, ZNF44, ZNF440, ZNF441, ZNF442, ZNF443, ZNF444, ZNF445, ZNF446, ZNF449, ZNF45, ZNF451, ZNF454, ZNF460, ZNF460-AS1, ZNF461, ZNF462, ZNF467, ZNF468,
ZNF470, ZNF470-DT, ZNF471, ZNF473, ZNF473-AS1, ZNF473CR, ZNF474, ZNF475, ZNF48, ZNF480, ZNF483, ZNF484, ZNF485, ZNF486, ZNF487, ZNF488, ZNF490, ZNF491, ZNF492, ZNF493, ZNF496, ZNF497, ZNF500, ZNF501, ZNF502,
ZNF503, ZNF503-AS1, ZNF503-AS2, ZNF506, ZNF507, ZNF510, ZNF511, ZNF511-PRAP1, ZNF512, ZNF512B, ZNF513, ZNF514, ZNF516, ZNF516-AS1, ZNF516-DT, ZNF517, ZNF518A, ZNF518B, ZNF519, ZNF521, ZNF524, ZNF525, ZNF526, ZNF527, ZNF528,
ZNF528-AS1, ZNF529, ZNF529-AS1, ZNF530, ZNF532, ZNF536, ZNF540, ZNF541, ZNF542P, ZNF543, ZNF544, ZNF546, ZNF547, ZNF548, ZNF549, ZNF550, ZNF551, ZNF552, ZNF554, ZNF555, ZNF557, ZNF558, ZNF559, ZNF559-ZNF177, ZNF560,
ZNF561, ZNF561-AS1, ZNF562, ZNF563, ZNF564, ZNF565, ZNF566, ZNF566-AS1, ZNF567, ZNF568, ZNF569, ZNF56P, ZNF57, ZNF570, ZNF571, ZNF571-AS1, ZNF572, ZNF573, ZNF574, ZNF575, ZNF576, ZNF577, ZNF578, ZNF579, ZNF580,
ZNF581, ZNF582, ZNF582-DT, ZNF583, ZNF584, ZNF585A, ZNF585B, ZNF586, ZNF587, ZNF587B, ZNF589, ZNF592, ZNF593, ZNF593OS, ZNF594, ZNF594-DT, ZNF595, ZNF596, ZNF597, ZNF598, ZNF599, ZNF600, ZNF603P, ZNF605, ZNF606,
ZNF606-AS1, ZNF607, ZNF608, ZNF609, ZNF610, ZNF611, ZNF613, ZNF614, ZNF615, ZNF616, ZNF618, ZNF619, ZNF620, ZNF621, ZNF622, ZNF623, ZNF624, ZNF625, ZNF626, ZNF627, ZNF628, ZNF629, ZNF630, ZNF638, ZNF639,
ZNF641, ZNF644, ZNF646, ZNF649, ZNF649-AS1, ZNF652, ZNF652-AS1, ZNF653, ZNF654, ZNF655, ZNF658, ZNF66, ZNF660, ZNF664, ZNF665, ZNF667, ZNF667-AS1, ZNF668, ZNF669, ZNF670, ZNF670-ZNF695, ZNF671, ZNF672, ZNF674, ZNF674-AS1,
ZNF675, ZNF677, ZNF678, ZNF680, ZNF681, ZNF682, ZNF683, ZNF684, ZNF687, ZNF687-AS1, ZNF688, ZNF689, ZNF69, ZNF691, ZNF691-DT, ZNF692, ZNF692-DT, ZNF695, ZNF696, ZNF697, ZNF699, ZNF7, ZNF70, ZNF700, ZNF701,
ZNF702P, ZNF703, ZNF704, ZNF705A, ZNF706, ZNF708, ZNF709, ZNF71, ZNF710, ZNF710-AS1, ZNF711, ZNF713, ZNF714, ZNF716, ZNF717, ZNF718, ZNF721, ZNF724, ZNF726, ZNF730, ZNF732, ZNF736, ZNF737, ZNF738, ZNF74,
ZNF740, ZNF746, ZNF747, ZNF747-DT, ZNF749, ZNF750, ZNF75A, ZNF75D, ZNF76, ZNF761, ZNF763, ZNF764, ZNF765, ZNF766, ZNF767P, ZNF768, ZNF77, ZNF770, ZNF771, ZNF772, ZNF773, ZNF774, ZNF775, ZNF775-AS1, ZNF776,
ZNF777, ZNF778, ZNF778-DT, ZNF780A, ZNF780B, ZNF781, ZNF782, ZNF783, ZNF784, ZNF785, ZNF786, ZNF787, ZNF789, ZNF79, ZNF790, ZNF790-AS1, ZNF791, ZNF792, ZNF793, ZNF793-AS1, ZNF799, ZNF8, ZNF8-DT, ZNF8-ERVK3-1, ZNF80,
ZNF800, ZNF804A, ZNF805, ZNF808, ZNF81, ZNF813, ZNF814, ZNF816, ZNF816-ZNF321P, ZNF818P, ZNF821, ZNF823, ZNF827, ZNF829, ZNF83, ZNF830, ZNF833P, ZNF835, ZNF836, ZNF837, ZNF839, ZNF84, ZNF84-DT, ZNF841, ZNF843,
ZNF844, ZNF845, ZNF85, ZNF850, ZNF850-DT, ZNF852, ZNF853, ZNF860, ZNF862, ZNF865, ZNF875, ZNF876P, ZNF878, ZNF879, ZNF880, ZNF888, ZNF890P, ZNF891, ZNF892, ZNF90, ZNF91, ZNF92, ZNF93, ZNF98, ZNFX1,
ZNG1E, ZNHIT1, ZNHIT2, ZNHIT3, ZNHIT6, ZNRD2, ZNRF1, ZNRF2, ZNRF3, ZNRF3-AS1, ZP1, ZP2, ZPBP, ZPLD1, ZPLD2P, ZPR1, ZRANB2, ZRANB2-DT, ZRANB3, ZRSR2, ZSCAN1, ZSCAN10, ZSCAN12, ZSCAN16, ZSCAN16-AS1,
ZSCAN18, ZSCAN2, ZSCAN20, ZSCAN21, ZSCAN22, ZSCAN23, ZSCAN25, ZSCAN26, ZSCAN29, ZSCAN30, ZSCAN31, ZSCAN32, ZSCAN5A, ZSCAN5A-AS1, ZSCAN9, ZSWIM1, ZSWIM2, ZSWIM3, ZSWIM4, ZSWIM5, ZSWIM6, ZSWIM7, ZSWIM8, ZSWIM8-AS1, ZSWIM9,
ZUP1, ZW10, ZWILCH, ZWINT, ZXDC, ZYG11A, ZYG11B, ZYX, ZZEF1, ZZZ3
